Gene set: ZNF418
Species: Homo sapiens
Database: Harmonizome dataset JASPAR Predicted Human Transcription Factor Targets 2025
Description: zinc finger protein 418.  (NCBI Entrez Gene Database, 147686)
Link: https://ncbi.nlm.nih.gov/gene/147686
Set type: transcription factor
Association: target gene-transcription factor associations predicted using known transcription factor binding site motifs
Measurement: association by computational motif search

Genes (2500):
H4C15, H3C7, CRLF2, RORA, SLC38A1, OPN1MW3, IDS, TRIM26, FAM25G, MPZ, H2BC4, DSCAM, KRTAP11-1, SERPINF2, HOMER2, SENP8, SPANXA2, H2AC11, KANK1, KRTAP7-1, KCNH8, FAM237A, NME8, CRACR2A, BCL11B,
TOMM40, PGAP6, NANOS3, TXLNB, UTS2, PRPH2, TAS2R31, TIPARP, DCST2, DCST1, REXO2, SPANXN1, SLC38A3, SPRR2E, HLA-DQB2, SRRM5, RNF138, CCDC17, TFAP2D, RAB3GAP2, CHI3L2, SIGLEC15, AGA-DT, KRTAP10-11, PDE4C,
DUSP11, DDX18, RFTN2, ASDURF, SSR3, DHDDS, SEMA4G, MRPL53, TBC1D3I, FAM90A17, FAM90A16, FAM90A9, FAM90A8, FAM90A18, S100A9, PARP11, SERPINA9, KRTAP4-4, CAPZA1, GPR101, UPK1B, HOOK2, MUSK, N4BP2L2, AKR1C1,
STEAP4, SIAH3, C3AR1, KRTAP10-1, TVP23C-CDRT4, PATL2, SPANXB1, LDLRAP1, AMBRA1, SMIM30, DGKA, GLYAT, PYDC1, FMO4, ACP3, SF3B4, OR10W1, LEPROTL1, KRTAP24-1, PDE4DIP, ZNF705B, SYT12, TYRO3, MYZAP, NDUFAB1,
AREG, SPATA9, LDLR, TMSB10, SYCE1L, ITIH1, VTA1, OR51F1, GPR149, MS4A6A, PDZD2, EYA3, ZBED2, MKRN3, PDYN, IMMP2L, CC2D2B, CNEP1R1, OR51I2, CFHR1, NPVF, SERPINB10, VTCN1, DEF8, PPP1R17,
FAM110A, UEVLD, MISFA, MTFR1, MALSU1, LRP12, SNAP23, ZNF106, GOLGA8S, GOLGA8F, CST8, SH2D3C, SLC34A1, ARHGEF6, CD207, MYPN, ACTR2, IFIT1, OR2T4, TREM2, ACSF3, YWHAQ, OR10T2, ABCC10, PKIB,
SERINC1, TUBA8, SLC39A13-AS1, PCDHGB2, SCYGR6, MOGAT3, DRC8, CSRP1, CLNS1A, RNF43, SPINK9, PTRH2, OR10J5, ACCS, TIA1, SMOX, PLIN1, HLA-DQA1, CD163L1, HSPA9, KRTAP19-1, EPDR1, OR6B1, NFIA, RASSF3,
EXOC4, RAMAC, TAS2R43, RAP1A, LDHD, TMPRSS11F, EIF3G, RPF1, SPATA20, FLAD1, OR2B8, LYRM1, TTR, LRRC4C, SLC35G2, TSLIG3A, ATP2C2, PDCD4, TAS2R19, COPS2, PTP4A1, PRSS22, PTPN22, ZNF547, AP1M1,
EMCN, PIPOX, FRZB, SOAT2, GUCA1ANB-GUCA1A, FBXO24, NOL6, TRIM59, CILP, FBXO39, OR2T5, CHMP2B, COLEC11, VGLL4, AGPAT4, HSPA4L, SCP2D1, INSL4, GP5, CHMP2A, VN1R1, OR2T34, STK38, RPL23A, DNPEP,
RAB33B, CARMIL1, SEMA6A, DNAJC24, DCDC1, RAB43, ZNF852, VCF1, ADM, HSPB2, THBS1, DLC1, SLC6A17, PPAN-P2RY11, SLC17A8, TRAPPC4, RPS25, SETD7, GABRA6, OPRM1, FAM209A, COX17, PRDM9, AOX1, TSHB,
ZNF225, FBXO16, KCNK2, OR52B2, TEKT1, B2M, TAL2, TNFSF13B, ERLN, MRPL37, DNMT3B, SLC23A3, SULT1C4, ZNF582, GYPE, ENO2, HCRTR1, KIF24, AHSP, KRTAP5-2, OR9G9, FTSJ3, FLRT2, CCT8, HMGXB3,
SMPX, A1CF, ZNF157, RGL4, BMPR1A, ABCB6, VWA2, BDKRB1, AGAP9, OR5AP2, NSUN6, ARL5B, SCN2B, PCDHB7, SSH2, SPATA17, SLC1A4, SGCZ, ACRV1, PTPN4, HECTD2, CHRNB2, ACOX3, FAM90A15, FAM90A20,
CWC15, TBX18, DIDO1, TAS2R46, ZRANB2, SBSPON, TRIM60, KHDC3L, FSCN2, SOCS4, SP8, MDH1, PTH2R, UGT1A10, MYCT1, BGLAP, GPHN, PADI1, ABHD16A, CD2BP2, SH3BGRL, ZCCHC17, RIPK2, PSMA7, MSH2,
REP15, ACOT1, EGFL7, FAM90A3, SPMIP1, PXDNL, ANKRD35, H1-6, ZGPAT, SLC9A8, KRT33A, NDUFAF1, ZNF229, RD3L, PRKD1, SLC25A35, PPIB, HSPE1, SPINK13, MTMR9, RUFY4, MGST2, CDK13, SSU72L3, BCL2L15,
ZCCHC10, CAPZA2, MAP4K2, ZEB1, SEC13, MMADHC, SCG5, ZCCHC7, NSMCE2, DEFB104B, AGAP3, CCDC196, TMPRSS11A, EVC, MDFIC2, CALR, RPTN, CXCR1, ANTXR2, LRRC17, SNRNP40, USP20, BIK, OR10G4, NXPE4,
POU2AF1, TAB2, CABS1, CD44, SLCO4C1, FBXO2, CADPS2, TEKT5, NT5E, UBD, TTC36, CLDN2, PCDHGA12, PSMD7, FTO, MMACHC, H2AL3, OR5T3, CAV2, TNK2, HMGCR, PCBP4, COX6C, LRCOL1, CRB2,
SLCO6A1, TRIP11, PARP14, LGALS7B, OR4F29, OR4F21, OR1L8, OR4F16, PANK3, RGPD5, ZDHHC1, ZNF14, GALNT18, ITIH5, RAB38, PHKB, PNKD, XPNPEP2, BEND5, OR14L1, DIRAS3, CYP7A1, GOLGA6D, GOLGA6B, GNRHR,
ZNF570, IQCN, SPAM1, LHFPL3, CMBL, IL12RB1, UBA6, RPS10, SLC35A5, FAM20B, BMX, STRC, ZNF395, CENPK, MED20, ADAMTS19, PRRG4, FLII, SELPLG, PLAUR, UGT2B4, HMGCL, AOC1, RYBP, ST3GAL5,
IRAK1BP1, RSAD1, ADORA1, MINK1, LHX8, DUT, ACTR6, UBR4, CCDC141, KRTAP16-1, PPIF, TBX22, NPIPB13, SERINC5, ZNF366, CRYBB3, DHX34, UBA7, STIP1, SMIM26, MAP1LC3B2, TMEM63C, RSPO2, SDHAF3, TAF11L7,
MPG, TOX, TXNDC15, ARHGEF10, LORICRIN, PARL, ZNF546, MC2R, IFNG, KCNV2, SUMO4, SLC25A2, SLC36A4, PLA2G2C, GLIS3, MAGEB17, SEC22B, JADE1, TBXAS1, TAF11L13, CCR3, GALNT15, SACK1D, KIF3B, POLR1D,
OR2G6, VIRMA, POTEA, OR6Q1, CRIPTO3, BFSP2, SH3GL3, RIPPLY1, MUC7, OR4B1, CSE1L, MRAP2, PKN2, CRYBG1, NUDT13, MUC16, ZPBP, CHMP4B, XRN2, DERL2, CSMD3, CHRM5, TPGS1, PLSCR5, BDH2,
HTR4, NTNG2, TRAPPC6B, BROX, B4GALT1, PTPN2, CD1E, TMEM107, RAB34, ASCL3, KLK4, SCGB3A2, LRIF1, FCRL1, CLDN17, CBLN2, FSHR, SLC22A2, SERPINA2, MC4R, UBE2D2, SCPEP1, TRIP4, WASHC5, PCLAF,
BLOC1S6, HSD17B7, PRKD2, CHAMP1, ELAVL2, NYAP2, GALC, RAMACL, NRROS, FMNL1, PIGX, CASP8AP2, RAB39A, CAMK2B, NKX2-3, SEPSECS, POU5F1B, HIF1A, SYNPO2, AMPH, B3GLCT, CCDC83, THRSP, CELF2, SFT2D3,
VAX1, ZNF780A, ZNF433, MAGEH1, TSKU, MMP12, ACTC1, OPCML, MYOF, POC1B-GALNT4, CES4A, DEFB107A, TOM1L1, PDE4D, HSD17B1, GKN2, PCDHA6, GRAMD2B, ACRBP, HLA-DOA, SHLD2, KRTAP10-6, KCNA4, ASIC3, OLFML1,
CIROZ, MAPRE2, UBL4A, RINL, GAL3ST3, ANKRD31, DUSP28, TMEM191C, TELO2, SLC22A1, LIAT1, DDX56, COX7B, CRABP2, PLPPR3, RNASE12, RET, GPSM1, BZW1, IL17C, HNF1A, PSME1, PROC, NUCB1, CLEC11A,
KRTAP2-3, BYSL, PCDHB5, FIGN, NBPF12, KRTAP2-2, PCSK9, SLITRK1, TNFAIP3, CYP26C1, RBMY1F, RBMY1D, SSR4, SMTNL1, PIGF, RHOBTB1, MMP25, TCEANC2, PANK2, PHF21A, CENPQ, MMUT, MUC15, ZDBF2, ZBED8,
IFT22, CRHBP, ADAMDEC1, POU4F1, PPA1, ATP5MC2, IFI27L2, PMM2, MED4, CAPZA3, SMYD1, PLCZ1, RPS13, RGS21, FAF2, SLC22A11, ZC3H13, PEDS1, STARD5, GPR55, ODAPH, LACTB, MTX1, SCCPDH, GRWD1,
FERMT1, KRTAP9-2, SUPT20HL2, TDG, UQCC6, HS1BP3, BUB3, GPR84, LPIN1, LOXHD1, AGAP5, CBLL1, CDH18, RBP7, GEMIN5, AADACL2, ANKIB1, GP2, IMMT, UGT1A8, FAM167A, OR8U3, EBLN1, FEZ2, PHETA2,
AURKAIP1, GSTCD, PAPPA, UCN2, POC5, PTPRK, TAS2R30, ACCSL, HMGB4, CSTPP1, BASP1, ZNF526, PAX1, PPFIA2, UGT2A3, ZBTB8A, CISD2, PCDHB13, PCDH10, GJA9, TMED8, MPPED1, ZNF705D, PNPLA7, SMIM23,
OSR2, NAAA, SHOC2, PIKFYVE, SLC17A3, HTRA1, SLC39A11, SPARCL1, CFL2, MAP4K3, SSNA1, DPP6, ARL15, ADAP2, TEFM, RPS27L, FAM90A23, FAM90A7, FAM90A12, FAM90A11, FAM90A24, FAM90A22, PDZK1IP1, DEFB124, ASXL1,
GABBR1, FOXA1, MS4A6E, ING1, TRPC5, RTL4, RCL1, ZNF266, USP27X, SCGB1D1, VSTM2A, OR10R2, OR52L1, POTEJ, GNRH1, CRYZ, TYW3, SFTPA2, RDH16, FXYD4, ENPP5, SERPINB11, OR2D2, OSTN, HERPUD1,
TSC1, MRPS22, GPR157, ZNF718, NTN5, TMEM231, LONP2, TDRD1, SLC22A12, GPRIN1, TNNI2, KNOP1, FAM90A5, FAM90A13, FAM90A14, CYP1A1, SLC24A5, HPS3, KRTAP10-4, HEXA, GPM6B, BCL6, CDC23, COL25A1, CFAP141,
MYO5C, ZNF564, CIMIP1, PLEKHM2, PSTPIP1, SPATA31F1, ENPP7, SYTL4, PKNOX2, ESS2, MRPL10, LRRC46, ACTR1B, CCNA2, NREP, OR8D4, PYGO2, TMEM178A, SMIM12, ANKRD62, TOGARAM1, CD99, LACTBL1, PEX2, SIRT7,
ABRAXAS1, CCL21, CAMKMT, PREPL, ZDHHC7, THAP7, ABCA13, HTR2B, CYBRD1, ABCA6, ATP5MC3, CDH24, EXOSC1, ZDHHC16, NRBF2, RELA, SYTL2, SNX8, FAM114A2, MFAP3, CSP2, ARL4A, CYTH2, TMEM185A, PID1,
SNX11, COLEC12, FHL5, NPIPB3, NPIPB4, GPNMB, OR2A25, RNF19A, AOAH, CER1, SUPT3H, VAV3, CLCF1, GNL3, MBNL2, CPA6, RNASE6, TMEM91, SLC22A14, RASEF, OAS3, SEMA3D, WDR97, ZFP3, OR5B17,
PAFAH1B1, IRAK3, FPR2, PRAMEF8, LYST, BLOC1S4, PLEKHG1, NGRN, CD2AP, LENEP, GABRR2, ESRRG, CYRIA, PARM1, TMEM174, PDILT, KLHL1, DDX19B, SLC4A5, UCMA, RRP15, HUS1, PINX1, NUP155, TMEM252,
ZBTB32, CLSTN1, CHORDC1, CAPN6, ARIH2, OR52E4, PROK1, LCA5, TKTL2, LHX4, PLEKHF1, ZP2, BPIFB4, NDUFA7, DKC1, OR51A4, SMU1, CHRDL2, KCNE2, ATG14, STAT5A, GPR31, IFITM3, ELOC, THAP12,
SOWAHD, FAM199X, PGLYRP3, USF3, ADAM32, ZNF577, CBY1, PSMC5, GARIN4, ACD, GRPR, TMEM268, ANKRD36, PGPEP1, PCDHA9, GLRX5, OR10G6, CYSLTR2, BCS1L, OR4F17, OR6C70, PAPSS2, ZBTB41, LYRM7, VWDE,
SERPINE3, SEL1L, PTAR1, UTF1, NEUROD1, RNF146, ZSCAN29, LCOR, ACVRL1, MIA3, TMEM181, CD1C, DEFA4, ISY1-RAB43, SLC15A5, CBLN3, IL17RC, OR4D1, RND3, RAB14, GAST, PTRH1, FBXL15, ADCY1, PIK3IP1,
KCNK10, SGPP2, OR10H1, ASCC2, ARMC3, ART3, WIF1, KRT27, VPS45, IL1R2, SHBG, FOXD4L4, FOXD4L3, TIGD6, OR2M4, CALCR, LRAT, COPS3, PNMA6A, BTNL8, NPM1, TRDN, PDGFRL, S100A5, CA4,
MED6, FAM120C, PEA15, SKP1, METAP1, HDHD5, HSD17B10, THSD7A, LMOD2, KLHL4, PDZD9, LRRC37A3, ZSWIM2, ZNF800, ZNF274, ERC2, RBM3, GOLGA6L4, UPP2, CYLC1, ADGRG7, MARK2, TSPAN18, HSD3B1, RBBP9,
LOC100288966, MPP7, THAP3, DCX, WNT8B, TACC2, SHISAL2B, BAG5, ERAP2, SELL, RGS18, OGFOD1, NEK10, SLC25A11, DSG1, ZNF474, ZNF475, FAM240A, TFIP11, SLC39A7, SRPK2, NEIL3, SEC31B, OBP2A, PFN2,
URAD, VNN1, SPATS2L, PAX4, KRTAP10-3, OR7G1, SPANXN4, OR5M8, CLEC1B, NUDT5, TM4SF5, PARP1, TAS2R7, KRTAP17-1, VPS35, SLC25A21, ZNF763, LRRC66, UBE2Z, ORC6, PRDM7, KCNIP4, ITM2B, JTB, MYLK3,
PSMA2, FAM110D, BRF2, EPC1, MRPL32, CCDC163, PRAMEF11, NSG1, PRAMEF4, TNFRSF19, KRT40, EIF2B3, MAST2, WASF3, NEFM, HTR1B, ETS1, DHRS7C, SLC23A1, INSM1, CBX5, SLC25A15, AAGAB, FSBP, MUC5AC,
TBC1D2B, BICRA, SCGB1D4, TMEM256, OR9A2, OR6J1, ZBTB20, OR5T2, P4HA1, SAA4, FAAP20, FLRT3, RNF11, GBP4, KRTAP5-10, XDH, GHRH, OR2AG2, C2CD4D, SPACA5B, TYRP1, SLC26A5, HSDL2, OOSP4A, MAB21L2,
CCT2, OR5B21, TACR3, KRTAP6-2, STPG4, LRRC18, TMEM165, SUCNR1, DAZAP2, RTP4, CAMKK2, SLC7A8, GNPDA2, ADRB3, FRS2, MAEA, XPR1, FAM90A26, PABIR3, GOLGA8H, IL11RA, TAF11L6, TAF11L3, TAF11L4, MCF2,
RRAGB, NOSTRIN, OR9A4, ECM1, ZFYVE16, SLC17A6, NR1H3, WDR41, RAB28, ERICH4, MMP7, TRAF5, RPS3A, ABCC5, APOA4, DSG3, CDADC1, EIF3J, PBX3, RNF112, PJA1, VIPAS39, ZNF415, SCLY, KRTAP26-1,
NPFFR2, KIF1C, LAPTM4A, LEFTY1, RBM44, PCDHGC3, ATP5F1B, ZNF780B, FAM228A, BMS1, GRM5, RIMOC1, LILRB1, FXYD6-FXYD2, MBIP, ABLIM3, FNDC3B, TNNI1, KPRP, DDX3X, TNNC2, GARIN6, CPA4, SLC22A13, LDLRAD1,
FARSB, TP53I3, SDE2, NPAT, ATM, BPHL, NCF4, RRP36, MICAL2, APOBEC3F, ZNF44, COL6A3, ZBTB3, FOXB2, APOA2, LRCH2, TINAG, ARMC8, MED30, CACUL1, CLDN23, CYP21A2, PTGR1, CLRN1, RNF6,
BRINP3, UNKL, CDKN2AIP, LRRC61, UMODL1, GM2A, RFX3, PSMC4, HSPB3, HBB, COPG2, MRPS9, ZNF367, DZIP3, HES3, CIP2A, ZFYVE26, FSIP2, NCDN, OR1S2, ARID5B, AHCYL1, SEMA3A, GTF2A2, DPPA5,
FAM186B, DCTN6, H2BC14, MTMR2, ITGA6, SENP5, CRISP1, POLA1, CAMK1, GPATCH8, NUP107, DCAF17, STX4, CYTIP, PRDM6, TAAR8, SERINC4, CHML, BTRC, CCN4, SOS1, SF3A3, C1QTNF5, CCL16, ZNF609,
SYNGR4, SLC40A1, ACKR4, SIAE, TMEM143, OR1Q1, TGFBR1, RCSD1, MCEMP1, MARK3, PABIR2, EXD2, IL18, NMT1, CCZ1B, PI4K2B, ASB8, CCDC179, KRTAP5-11, TMEM221, ATP6V1B1, GCFC2, PARVB, FAM222B, ERAL1,
MICB, TSACC, MRPS17, EIF3D, CYSRT1, PNISR, DNASE1L3, NR3C1, SCAMP3, GPR151, YIPF4, DCTN5, ATXN1L, NCK1, REPS1, PALB2, SMARCA5, LGALS12, OR11L1, SPAG16, ORC4, GPR42, RPL38, DNAI1, CD200R1,
SLC1A3, SPINT4, SUGP2, AZGP1, HSD17B8, CCDC28B, AGAP4, ZNF34, ADGRB3, FHIP2B, FSTL3, KRTAP10-5, ZNF488, PTCD1, ATP5MF, ATP5MF-PTCD1, PPWD1, BBLN, ZNF574, RB1CC1, OR6X1, RMI1, ELMO2, OR6C75, ANXA8L1,
ADGRE1, RBM43, MINDY1, PRUNE1, PCDHA10, PEX6, PIP4P2, EMX1, ADAMTS1, AWAT1, ANAPC11, UFL1, LGALS13, SP100, TRIM13, ZNF92, TMEM164, CFAP221, WASHC1, CNOT4, CHMP5, PPP1R26, TAS2R9, CCT8L2, MYH7,
HMGN5, ZCCHC9, SERPINH1, SLN, SRSF12, MXD1, IFT27, MEDAG, TTI2, GALK2, INSYN2B, ZIM3, RASSF8, YY2, OTOG, TMDD1, PPP2CB, QTRT2, RPE, MRPL20, GRIA2, USP44, IGSF23, DHX38, KANSL2,
RPL26L1, GIMAP6, C4BPB, BMP6, TUBGCP4, LY6S-AS1, NUTM2B, NUTM2A, FLG2, FOLR2, SGK1, LONP1, TRIOBP, DNAJC13, ABHD6, EDEM2, CADPS, OR4D9, LRRIQ4, RASL10B, HHIPL1, SPDYE2B, ALG1L2, SPDYE1, SPDYE2,
RTL1, SLC1A7, PCDHGA9, SCD, PDCD11, LRTM2, RNASE3, USP7, DACH1, EOLA1, OR4C12, FLG, RPS6, STOX1, GEMIN7, PLEKHB1, PRKAG1, AKNA, CST7, ZNF134, SSBP1, PPP3CB, LDB2, CERS6, MBTPS2,
DNAAF6, PATE4, ARHGEF28, CDK16, PCDH7, BSX, VWCE, MEFV, PAQR3, WNT9A, SYT16, TMEM200B, TM9SF2, TTC34, FMN2, A2M, PYCR3, RNF111, ANGPTL7, CFAP70, COX8C, SLC49A3, GOLT1B, RECQL, MINDY3,
DEFA5, MRRF, MAGEA3, LCE1E, MINDY4, NSUN3, TEX35, TUNAR, SLC35F2, MAPK10, CD33, C1D, FBXO8, KRTAP10-7, TP53, TRMT44, ANKRD50, CLEC4C, AARS2, TSHZ3, CD69, OR2W1, POTEB3, SMC3, VSIG1,
RHEX, MUC13, PDGFD, HYLS1, MPC1L, ARF5, ASIC1, FATE1, LCE2D, PDE6D, PIK3R4, THNSL1, TSLP, STRA8, FRMD4A, ALDOB, TTC12, NME9, GABRR3, H2AC4, ZNF664, MS4A5, BCL11A, BBOF1, PECR,
MS4A10, IFNA1, CATSPER2, HIGD1C, H2BC17, FBXW2, ATP5PB, AP2A1, ASPN, URI1, SCN2A, INMT, CYP4Z1, BLK, IL36G, CALCB, GSTA4, TRA2B, CCL3, IQCF1, TRMT9B, TAF9B, HMOX1, OR8B4, ADAMTS5,
CDC6, DDX60L, LYSMD3, ADGRV1, SUPT6H, TENT2, ATXN3, LRRC20, ZSCAN16, CCDC200, TXN2, PCDHA13, SERPINA3, ZC2HC1A, POLR1B, OIT3, SACS, DKK2, OR4C3, FAM186A, RAPSN, BTN1A1, KRTAP10-2, TTC9C, SYTL5,
HNRNPUL2, TPH2, PCDH17, FCN3, FAM174A, WHR1, KCNMB3, NFKBIA, PSMA4, SELENOS, ODAM, SLC24A3, POTEF, SRSF5, HERC4, GLTPD2, GRIA1, PEX5L, CRYZL1, ZNF133, BRIP1, OR1L6, GC, ZNF839, HOXD1,
SSU72L2, SSU72L1, PRSS58, CPT1C, SERTAD1, UPF2, ATP6V0D2, CDK6, XAGE1A, TAF4B, ZFYVE27, FGF17, RPL35A, MALL, HID1, FAM229B, LY9, ACAD11, CHST5, SPINK14, VCPIP1, LILRB4, MTPN, SPINT2, C1QTNF3,
GLYATL1B, IL36B, ARL10, SEPTIN8, EREG, CREBL2, GRID1, ANXA4, SLFN12, REEP4, TMEM45A, FAM110B, FDPS, EPPIN, EPPIN-WFDC6, NYX, CTAGE15, RXFP2, NOTO, KBTBD4, SPTLC2, YIPF6, MS4A1, ZFPM1, CMC4,
ACVR2A, EIF3M, RHOJ, KRT79, CBLN4, NUPR1, ATP1A4, NLRP5, CXCL5, TMX2, MORN4, CCNJ, SPANXN2, TTC16, CEACAM19, MCM5, OR6N2, INTS2, ZSCAN18, TFPI, COQ5, MUC21, H2BW1, ZNF98, OR10A3,
ZNF175, KBTBD8, KDM2B, AMELX, SPANXN3, RNF7, LINC02762, STEEP1, RBM12B, AKTIP, GON4L, ACMSD, EPGN, ERICH2, VSTM2B, RBMY1E, ANKRD46, UNC80, ADRB2, OAF, CIMIP2B, MRPS35, DAB2, ZNF705A, RNF2,
IRAG2, SNTG1, MCCD1, PRKAB2, SDSL, SLC35D4, ARHGAP11B, ARHGAP11A-SCG5, CD84, GPD1, HSPB7, CNTNAP5, TBX19, RANBP6, SPMAP2L, NUP153, PIGS, EDN1, SYNPR, SAMD15, MRPS34, PLPP5, DRD5, CLYBL, CFHR2,
NMBR, LINS1, SCO1, LNP1, TOMM70, UGT1A9, KLHL30, IL22, SNTB1, ALPP, ABHD5, DOK3, DACH2, AIFM2, THOC2, MARCHF3, TCEAL6, SPDL1, COL9A1, IL2RB, PCSK1, IQCK, OR8H3, BOLA1, H2AC21,
EIF1AY, KRCC1, PLSCR2, FOXD3, METAP2, ITM2C, CCL24, TCEANC, PGAP1, BRSK1, SPRY3, LILRA5, CRY2, PPP2R3C, CD1B, H1-4, PDE11A, CABLES1, NALF2, FUT6, TOM1, DMRTB1, CHCHD5, ABCG2, PRPF3,
PCDHB9, TSPYL2, BAMBI, CASP5, GPSM3, RANBP3L, SPATA25, COPZ2, ANKRD66, SPOCK3, GPR15, HMGN3, CROT, EEF1B2, NDUFS1, EP300, ANGPT1, POLR2M, ENKUR, IP6K2, PLPP7, APOL6, CTNNA2, MMP14, ASB16,
TMLHE, CCDC191, UBE2D3, KRTAP19-5, TEX36, HOXB3, HOXB6, MPP3, IL32, PCDHB8, PKMYT1, MGAT4D, CALU, ANTXRL, LAMTOR4, CFAP73, VWA3A, ERP27, MYH4, DRC11, PRKAG3, FBXO47, NUMB, NTRK3, PRSS21,
PPP1R9A, MYOCOS, SREK1, HSPA1A, HSPA1L, NLN, CARD16, PUF60, SETD9, MGMT, POLI, H2AC19, ILF2, GP9, FMN1, EDC3, TSSK2, DUSP19, COX7B2, PRKACB, ETFB, GRIN2D, S100G, CCR9, SLC24A4,
ADGRG4, SFTPA1, CYTH4, BTAF1, GNG10, HBE1, MTA3, OR51B5, HBG2, KDELR3, MTFP1, HRNR, TIGD4, FRMPD3, SETD2, FOXO6, CDC42BPA, GOLGA8T, SLIT3, MORN5, NDUFA8, ATP8A1, METTL8, CCDC28A, PLIN4,
THEM4, PMPCB, ARF1, FNDC10, DCPS, FBXL4, RRM1, HOXD12, SSU72L5, PLCD4, RAB17, RGPD1, MTERF4, NEK5, OR51B2, SNRK, POMGNT1, RABL6, THBS2, TMEM242, MFNG, OR10G8, SCGN, KIAA0232, GNB1L,
RTL10, HESX1, APPL1, MUC20, XRCC5, FEZF1, CHST7, CDK11A, ADAT3, EIF2AK1, SCAMP4, UBAP1L, MCM4, HAT1, TMEM106C, OCRL, CLXN, OAZ2, TM4SF19, PIAS1, EFTUD2, ZNF808, SLC5A2, UBAP2L, RHOXF2,
IGSF21, BOK, MLH1, EPM2AIP1, ELOVL6, HDGFL1, JARID2, GP1BB, MED12, NR3C2, EID1, CDK15, SAV1, EXPH5, PURA, ZNF561, GPR83, FAM228B, SF3B6, EDNRB, C1RL, ARPC4-TTLL3, HTR3D, RPS28, MPL,
SSU72L6, RRP7A, CHGA, TEX26, IL13RA2, HSPB1, FBRS, MAGEA11, UNC45A, SNRPD2, PSMB10, SPRR1A, GLI3, BIVM-ERCC5, FAM222A, LXN, BIVM, POGLUT2, CCDC138, STAG3, GJA5, CPXM2, EVC2, UBN1, PCGF5,
LRBA, GPR150, CDH23, VLDLR, AMBP, SNAP29, TIMD4, GLUL, AGO3, SPACA4, PPP2R2B, DMRT1, LHFPL5, OR2T10, ZP3, RPS6KC1, CKAP2L, NUBP2, H1-5, TMEM123, GBA1, ZNF80, MAU2, OR4C13, APOBEC1,
ADCY8, PARD3, HOXC6, HIGD2B, BBS4, ARMCX5-GPRASP2, EMC2, CD164, LY6G6F, OR11H2, KCNG3, GATA6, PLCL2, LAIR2, WTAP, FOXD4L5, RGS8, STK38L, PSMA3, UQCRC2, OR10AD1, NTAN1, ETV7, ERGIC1, ZBTB47,
SPATA12, PKIG, DUSP22, CLHC1, UBE2NL, SLC27A3, FAM53A, GNS, KANSL3, TBC1D30, BCAN, ECRG4, CNKSR1, LY96, DCAF12, KRTAP13-4, ZNF286A, ALAS2, TJP3, PEMT, TBC1D9B, GABRG1, KIF2C, UTP15, ANKRA2,
CFB, MMS22L, RPL10A, KIF14, SPMIP2, DYNC1LI2, FST, NEGR1, ALOX15B, PTGER3, MYOC, PIGM, NEDD4L, PRR5L, NDUFA10, PABPC5, OR4E2, CUTA, EIF2A, IDO1, DORIP1, TMX4, EPS15, OTUD6A, OR11G2,
NAT10, SULT1A2, PRR20E, PIK3C2G, RETREG2, ALG6, B3GNT4, RGS1, ZNF426, TLDC2, TCP11L1, MNAT1, CLDN11, MEA1, HNRNPCL1, HNRNPCL3, PLA2G4F, BPIFC, PDCD1LG2, VKORC1L1, N4BP2, APOBEC4, IFT70B, GEMIN2, GPT,
TM4SF4, APOBEC3C, RIOX1, AARS1, HFE, LRIG2, TNFSF18, FAM133B, LCE3A, PMP2, SOBP, ACSM2B, SPACA7, TROAP, OR1B1, TMIGD2, MYO1B, STX3, OR10V1, FAM124B, APOBEC3B, CD27, SAMM50, TCAF2, RAB35,
SELENOF, RMC1, POMT2, ALK, GSTK1, H2AP, TRIM39-RPP21, OR11H6, CCDC171, ALDH1A1, SH3BGRL3, CCNT1, CHLSN, DDX20, OR11H1, OR11H12, TNR, MRPL33, GPC3, FERMT2, MICAL3, EIF3B, SERPINA7, CCN6, NEDD9,
EDNRA, CHP2, TCAF1, FCGR3B, C1QTNF4, CLIC3, EIF4G2, BRINP2, SYNPO2L, VWA8, IGFBP4, PRSS54, NEK11, GINS3, MAP10, SLC6A20, MFSD11, TTLL7, OR7A17, DHDH, GK5, USP15, KCNS1, SKAP1, HMG20A,
UVRAG, NAA60, ZNF597, CCAR1, GFI1, ATG13, PLEKHG5, THG1L, LTF, SLC14A1, OR11H7, CD247, TMED6, SLFNL1, RASL12, ZNF404, KBTBD13, SMIM10L2B, DOK5, HOXD3, IRF4, GMCL1, DGKB, HEPACAM2, SSTR3,
HPDL, EIF2B2, PAPOLG, ZNF226, EVI2A, GPHA2, MT1M, SNX1, APH1A, CIAO2A, IARS1, MSTN, BHLHE22, SLC11A1, PRSS8, LYPD8, LSMEM1, TMED5, SYNGR1, APEX2, GOLGA6L9, REC114, LINC02893, GOLT1A, ORMDL3,
ADAT1, RNF168, SPPL2A, SLC39A10, RGL2, FBXO9, MEIKIN, SFXN4, CPNE8, KLRC2, P2RY1, SCN1A, ZBTB43, AQP11, FGF14, SEC24C, PRKCH, ZUP1, UBR1, CABIN1, COL24A1, MRPL43, IFITM1, PLA2G12B, NAPB,
PSMC2, OR6K2, HUNK, RBM11, ZNF517, TMEM70, SPRR5, KRIT1, MOB1A, DCAF6, ACVR1, IL7, DUSP18, TMPRSS4, AK1, GGCT, WAPL, OR4D10, TOMM20, IFT122, PTGER4, IFIT3, GARIN5A, PDGFC, TAS2R13,
PCDHGC5, MRGPRF, PRPF19, SIRPB2, MGAT4A, IFT81, KANK4, TCF19, PJA2, PRSS41, ANGPT2, CCHCR1, NOC3L, FCGR1A, TEX101, COG2, EMILIN2, SSMEM1, PPCDC, TMBIM4, SSR2, RNF215, ISG15, CCNI, FAM81B,
GJB3, RERG, UBE3D, DNAAF5, FAM229A, CYP4F11, OGN, TGFBI, GPR45, FYRD1, LRGUK, SLC18B1, PLPPR4, RTL9, ADGRL2, MRPL13, SH2D4B, ARL6IP6, SRPRB, OTUD6B, CLTC, SAXO1, RRAGA, UBTFL1, LTV1,
LTO1, ERG, PCDHA12, MINPP1, SCYL3, CSNK2A2IP, TBC1D19, UBIAD1, KIF5A, DUSP2, CCL18, MFSD6L, TRPV2, PZP, MED27, IL17RB, DNAL4, ATG3, CWC25, PAN3, HNRNPA1, SLTM, AKAP11, TOP1MT, OR2A12,
GZMH, AFF3, FCRLA, HLA-DQA2, MAPK1, GOLGA6C, ATP2C1, CHPT1, FUCA1, RBM15, SPDYC, BTF3L4, CEP126, SLC9A2, HNMT, DVL2, CST2, CD226, TAF11L2, OTUB2, TBC1D23, CCDC82, TTPAL, WWTR1, OR12D3,
LNX2, IL9, FBXO31, OGFOD3, ANKRD42, OVCH1, IFI6, ARPP21, SLC30A3, SIK2, ZMYND8, BTBD3, HEXD, F2RL2, ARHGAP20, HOXB8, LGALS9, C1QL3, SPATC1, NGEF, B4GALNT3, XAB2, IREB2, GH1, MED23,
UGGT2, ENPP3, PET100, CLDN10, CIMIP7, COX19, FGF18, LYZL1, TRIM42, CYB5R1, SPRTN, GGTA1, SMR3B, KRT28, TNNI3, PPARG, THOC1, CYCS, GATA2, GRAMD1A, IFT70A, ANAPC7, TBC1D22B, NBPF10, ST6GALNAC1,
OR9H1, ZNF512, RAPGEF4, GDAP1L1, JAM2, RAB26, CPNE2, GAS2L2, ZFP91, PFDN6, CACHD1, SUCLG1, UGT3A2, ANGPTL4, HMG20B, KNDC1, RIMS1, PRAMEF10, BABAM1, BLVRA, GRSF1, SESN1, ARSK, KRT20, IGFL4,
CEP57L1, POLR1H, SKIC3, GABRA3, HIF1AN, CFAP100, NLGN2, KDSR, SLC25A53, KCTD3, ACOT2, CST5, MYL1, UFC1, TINAGL1, RNF126, ENOX2, GHRL, PTPRR, ZNF121, TP53BP1, GEMIN8, TMEM52B, HRK, MYH10,
SELENOP, CPEB3, ARHGAP40, ARHGAP42, KRTAP8-1, ZNF436, DUS4L, CDC123, IQCJ-SCHIP1, LMOD1, VILL, AGBL5, FBLN2, FABP2, PRMT3, MEI4, ZNF589, PDE1A, AP1AR, USP6, STYXL2, TCF21, SLC25A43, VSX2, NOPCHAP1
